Organism: Arabidopsis thaliana
Source: miEAA, miRBase Pubmed precursor

microRNAs (4):
ath-MIR3440b, ath-MIR3932a, ath-MIR3932b, ath-MIR3933

microRNA set: 20621980
